Organism: Macaca mulatta
Source: Gene Ontology annotations
Aspect: cellular component
Evidence codes: IBA biological aspect of ancestor; IEA electronic annotation

Genes annotated directly (4):
- STX1A (syntaxin 1A): part of, IEA
- SNAP25 (synaptosome associated protein 25): part of, IEA
- NAPB (NSF attachment protein beta): part of, IBA; IEA
- NAPA (NSF attachment protein alpha): part of, IBA; IEA

GO term: synaptobrevin 2-SNAP-25-syntaxin-1a complex
A SNARE complex that contains synaptobrevin 2 (VAMP2), SNAP-25, and syntaxin 1a (or orthologs thereof).
Identifier: GO:0070044
Parent terms: is a SNARE complex
